BL4625 (RBMX2)
Homo sapiens, Harmonizome dataset NURSA Protein Complexes

Set type: protein complex
Association: protein-protein complex associations by identification of protein in complex recovered using IP-MS
Measurement: protein complex by immuno-precipitation followed by mass spectrometry

Genes (98):
- DCD (dermcidin)
- DDX53 (DEAD-box helicase 53)
- DLD (dihydrolipoamide dehydrogenase)
- RPA1 (replication protein A1)
- DSG1 (desmoglein 1)
- KNOP1 (lysine rich nucleolar protein 1)
- ASH1L (ASH1 like histone lysine methyltransferase)
- TUBB2A (tubulin beta 2A class IIa)
- HSPB1 (heat shock protein family B (small) member 1)
- ACTG2 (actin gamma 2, smooth muscle)
- MAST1 (microtubule associated serine/threonine kinase 1)
- PRDX1 (peroxiredoxin 1)
- RBBP7 (RB binding protein 7, chromatin remodeling factor)
- H2AC7 (H2A clustered histone 7)
- EEF1A1 (eukaryotic translation elongation factor 1 alpha 1)
- TNN (tenascin N)
- RAB11A (RAB11A, member RAS oncogene family)
- PCMT1 (protein-L-isoaspartate (D-aspartate) O-methyltransferase)
- H2BC10 (H2B clustered histone 10)
- MIDEAS (mitotic deacetylase associated SANT domain protein)
- HSPA5 (heat shock protein family A (Hsp70) member 5)
- SF3B3 (splicing factor 3b subunit 3)
- GTF2I (general transcription factor IIi)
- DLST (dihydrolipoamide S-succinyltransferase)
- HNRNPU (heterogeneous nuclear ribonucleoprotein U)
- MYO9B (myosin IXB)
- HSPA1L (heat shock protein family A (Hsp70) member 1 like)
- EIF4A2 (eukaryotic translation initiation factor 4A2)
- UBQLN4 (ubiquilin 4)
- RPS19 (ribosomal protein S19)
- TUBA3E (tubulin alpha 3e)
- TUBB4B (tubulin beta 4B class IVb)
- HSPA1B (heat shock protein family A (Hsp70) member 1B)
- RPLP0 (ribosomal protein lateral stalk subunit P0)
- HSPA8 (heat shock protein family A (Hsp70) member 8)
- DLAT (dihydrolipoamide S-acetyltransferase)
- RUVBL2 (RuvB like AAA ATPase 2)
- FLNB (filamin B)
- SNRPA1 (small nuclear ribonucleoprotein polypeptide A')
- SEPTIN9 (septin 9)
- DSP (desmoplakin)
- HNRNPK (heterogeneous nuclear ribonucleoprotein K)
- HSPA6 (heat shock protein family A (Hsp70) member 6)
- GAPDH (glyceraldehyde-3-phosphate dehydrogenase)
- TMPO (thymopoietin)
- HCFC1 (host cell factor C1)
- DDX46 (DEAD-box helicase 46)
- HSP90AA1 (heat shock protein 90 alpha family class A member 1)
- NDRG1 (N-myc downstream regulated 1)
- LDHA (lactate dehydrogenase A)
- SPACA7 (sperm acrosome associated 7)
- HDAC1 (histone deacetylase 1)
- CDC5L (cell division cycle 5 like)
- PCMTD1 (protein-L-isoaspartate (D-aspartate) O-methyltransferase domain containing 1)
- NAGPA (N-acetylglucosamine-1-phosphodiester alpha-N-acetylglucosaminidase)
- TUBB (tubulin beta class I)
- RFC5 (replication factor C subunit 5)
- ACAD8 (acyl-CoA dehydrogenase family member 8)
- C4B (complement C4B (Chido/Rodgers blood group))
- MAD1L1 (mitotic arrest deficient 1 like 1)
- UBR5 (ubiquitin protein ligase E3 component n-recognin 5)
- PTH2R (parathyroid hormone 2 receptor)
- RPS18 (ribosomal protein S18)
- OGDH (oxoglutarate dehydrogenase)
- RPL18 (ribosomal protein L18)
- RPS4Y1 (ribosomal protein S4 Y-linked 1)
- CCT3 (chaperonin containing TCP1 subunit 3)
- HSP90AB1 (heat shock protein 90 alpha family class B member 1)
- EEF1G (eukaryotic translation elongation factor 1 gamma)
- FEN1 (flap structure-specific endonuclease 1)
- SLAIN2 (SLAIN family member 2)
- RPL14 (ribosomal protein L14)
- FLNA (filamin A)
- WDR5 (WD repeat domain 5)
- PRKAR2A (protein kinase cAMP-dependent type II regulatory subunit alpha)
- INTS2 (integrator complex subunit 2)
- TERF2IP (TERF2 interacting protein)
- HSPA2 (heat shock protein family A (Hsp70) member 2)
- CENPL (centromere protein L)
- DNAH1 (dynein axonemal heavy chain 1)
- MYH9 (myosin heavy chain 9)
- NUCLEOLIN (nucleolin multifunctional protein)
- EEF1D (eukaryotic translation elongation factor 1 delta)
- SMG5 (SMG5 nonsense mediated mRNA decay factor)
- LMNA (lamin A/C)
- SF3B1 (splicing factor 3b subunit 1)
- RAB5C (RAB5C, member RAS oncogene family)
- TOP2A (DNA topoisomerase II alpha)
- DDX17 (DEAD-box helicase 17)
- RPL11 (ribosomal protein L11)
- TP53BP1 (tumor protein p53 binding protein 1)
- ACTG1 (actin gamma 1)
- NUMA1 (nuclear mitotic apparatus protein 1)
- TERF2 (telomeric repeat binding factor 2)
- CPNE7 (copine 7)
- CACHD1 (cache domain containing 1)
- TUBB6 (tubulin beta 6 class V)
- RPS14 (ribosomal protein S14)
